GOBP_MITOCHONDRIAL_GENE_EXPRESSION
Homo sapiens, MSigDB 2026.2.Hs, GO biological process

mitochondrial gene expression

Exact source: GO:0140053

Members (173):
FASTKD4, HARS2, MRPL45, MRPS21, MRPL57, MIURF, CDK5RAP1, MRPS28, MRPS23, MRPS18A, MRPL19, MTG1, KANSL1, TWNK, MRPS11, NFAT5, MTG2, MRPL15, MRPS34, OSGEPL1, MRPS30, MRPL35, METTL4, QRSL1, DAP3,
MRPL20, TFB1M, YARS2, TFAM, MTERF3, MRPL47, GFM2, MRPS24, MRPL54, MRPL42, MRPL36, TARS2, MRPL37, MRPS27, UQCC2, MRPL38, MRRF, MRPL40, MRPS6, MRPL4, MRPL28, PNPT1, C1QBP, GATC, MRPL11,
MALSU1, ALKBH1, SLC25A33, MRPS25, MRPL32, ANGEL2, MRPL10, MTRFR, ELAC2, SLC6A6, RMND1, MRPS10, TRUB2, HSD17B10, METTL8, MTPAP, DARS2, SARS2, TEFM, MRPS26, MRPS2, PRKAA1, MRPL13, TRMT61B, MRPL14,
LRPPRC, MTERF2, TRNT1, MRPL3, NSUN3, MRPL53, MRPS16, MRPS31, TACO1, AARS2, DDX3X, MRPS9, PUS1, MPV17L2, MRPL41, FASTKD3, SHMT2, RPUSD3, TSFM, MRPL30, TRMT5, FASTKD5, MRPL49, ANGEL1, MRPL48,
MRPL1, TRMT10C, IARS2, FASTK, MRPS12, MTRES1, MRPL50, PRORP, MRPL21, AURKAIP1, MRPL33, RARS2, MRPS7, FASTKD1, EARS2, MRPL27, MRPS22, KANSL3, GADD45GIP1, MRPL43, GTPBP3, MRPS14, SLIRP, MRPS15, MRPL17,
MRPL39, POLRMT, MRPS18B, MRPL2, MTIF2, MTERF1, LARS2, TRMU, MRPL44, MRPL9, MTO1, MRPL46, MTRF1, MRPS33, MRPL22, WARS2, GFM1, PTCD3, MRPL16, FOXO3, KAT8, SUPV3L1, MRPS5, MRPS17, RPUSD4,
MRPL24, MRPL34, TRIT1, FASTKD2, MRPL58, MTRF1L, MRPS35, GATB, TFB2M, COA3, CHCHD1, MRPL55, MRPL12, MRPL23, MRPL52, MTIF3, GARS1, TUFM, MRPL51, MRPL18, OXA1L, YRDC, MRPS18C
